GO term: box C/D sno(s)RNA 3'-end processing
Species: Gallus gallus
Database: Gene Ontology annotations
Description: Any process involved in forming the mature 3' end of a box C/D RNA molecule.
Identifier: GO:0000494
Synonyms: box C/D RNA 3' end processing
Parent terms: is a sno(s)RNA 3'-end processing; is a box C/D sno(s)RNA processing
Aspect: biological process
Evidence codes: IEA electronic annotation

Genes annotated directly (1):
- LARP7 (La ribonucleoprotein domain family member 7): involved in, IEA
